Gene set: Dyschromatosis
Species: Homo sapiens
Database: Harmonizome dataset DisGeNET Gene-Disease Associations
Link: https://www.disgenet.org/browser/0/1/0/C1306229
Set type: disease
Association: gene-disease associations curated from genetic association studies
Measurement: genetic association by data aggregation from genome-wide association and other genetic association studies

Genes (11):
ENPP1, COASY, SASH1, ADAR, MC1R, ABCB6, MAP2K2, CREB1, POMC, PMEL, MAPK3
